# autosomal dominant auditory neuropathy 1

Organism: Homo sapiens
Source: GenCC gene-disease validity submissions

Genes (1):
- DIAPH3 (diaphanous related formin 3): limited (autosomal dominant, Ambry Genetics); limited (unknown, Labcorp Genetics (formerly Invitae)) PMID:242340 PMID:15675004; limited (autosomal dominant, PanelApp Australia) PMID:20624953 PMID:23441200

Identifier: MONDO:0012196
